# COL4A2

Organism: Homo sapiens
Source: miEAA, miRTarBase mature

microRNAs (12):
- hsa-miR-10a-5p
- hsa-miR-147b-3p
- hsa-miR-155-5p
- hsa-miR-16-5p
- hsa-miR-210-3p
- hsa-miR-26b-5p
- hsa-miR-29a-3p
- hsa-miR-29b-3p
- hsa-miR-29c-3p
- hsa-miR-615-3p
- hsa-miR-767-5p
- hsa-miR-92a-3p
